# DMRTC2 (DMRT like family C2)

Organism: Homo sapiens
Source: ChEA3 tissue library, skin
Content: genes co-expressed with the factor in samples of this tissue

Co-expressed genes (300):
ACSM5P1, RP11-12A20.6, DYTN, TBC1D3P2, AC079355.1, RP11-666A1.4, RP11-249L12.1, OR7E86P, MTND6P20, TRGV9, RP11-536C10.19, FEN1P1, RBPJL, MTCYBP20, AC138517.5, RP11-526D8.7, NHERF4, KRT18P2, BFSP2, SPATA31E3P, OPN4, REXO1L6P, RP11-548K12.2, DRC11L, RP11-91K8.4,
TRIM50, PABPN1L, IL25, CHRM5, C1orf105, SPATA31D2P, CST5, RP11-641A6.5, OR7E96P, CR848007.5, HCRT, RP11-134E15.1, RP11-17M15.2, ADIG, RESP18, RP11-807E13.3, RP11-505P4.5, GAD2, CT476828.21, CT476828.5, USP17L18, CLUHP8, OR2V1, LRRC74BNL, OR51A9P,
DUX4L33, SLC9B1P4, RP3-369A17.2, RP11-109E12.4, MTND1P5, SIGLEC21P, MTND5P4, THAP12P8, HLA-S, RP11-640A1.4, IGHVIII-20-2, OR4A2P, AP000567.27, DEFB113, SNAPC5P1, RP11-955H22.4, DUX4L17, CTD-2027G2.1, AC005178.1, RP11-118M12.2, OR5AC1, MROH2B, RP11-44N17.2, ADAM24P, CHMP1AP1,
RP11-776A13.2, RP11-690C23.5, ADGRA1, RP11-503I22.2, OR5AC4P, SLC6A18, RP11-539D10.2, PRDM9, HTR3C, TEKTL1, FTH1P27, POLR3KP2, RP11-495P10.4, HMGB3P13, OR4H12P, OR2B8, GUCY2GP, FIGLA, AC103564.6, SSX7, SERPINA2, RBMXL2, FAM27E2, FSCB, OR52I1,
ARHGAP23P1, CICP18, RP11-179D22.1, TM4SF5, RP11-242C24.3, DMRTC1B, CEACAM16, OPN5, OR2T2, PGA4, HAAO, CHIA, WIZP1, BPIFB4, MUC5AC, AC006987.4, VN1R5, RP11-452D2.2, MTND5P8, TSPY8, GNAT3, RP11-382D8.5, MMP20, RP13-395E19.4, FAM90A24,
CICP19, CTD-2501O3.2, AMHR2, ENO1P2, CFAP107, UROC1, SRMP1, GDPD1, ISM2, OR51C4P, RP11-698E18.1, ACTL7B, HNRNPA3P9, CTB-60E11.12, FAM90A8, RP11-274J2.1, RP13-726E6.2, MAS1, INSRR, NLRP11, CYP11B1, ADGRF5P1, RP11-126O22.8, AC010141.4, RP11-77B22.1,
SNX18P24, GRM7, MROH2A, ITIH1, ALLC, RPS7P2, BTNL8, EIF4BP4, OR8A1, CHRNA4, CH507-236L23.2, CH507-338C24.2, PTCHD3P2, SHISA7, AC026369.1, OR52B1P, JAKMIP3, RP11-182E14.1, RP11-417B4.3, USP17L11, OR6C68, DMP1, GABRA6, CCDC87, MUC2,
RP11-441G8.1, RP11-432M8.4, RP1-298M8.1, TARDBPP1, MTCO1P46, AC006335.6, RP11-632K20.6, BTNL3, RP11-432M8.21, RP11-812E19.12, RP4-803A2.2, SIX6, RP11-552J9.13, FOXD4L1, DUX4L18, LL22NC03-23C6.15, IGKV2D-14, ABHD17AP8, LL22NC03-84E4.13, FANCD2P2, RP11-216M21.1, AC018865.5, RP11-160C18.2, CTB-60E11.11, MRPS31P1,
USP17L10, RP11-12A20.7, OR7E93P, RP1-202I21.3, RP11-146P2.1, RP11-499P1.1, RPS29P26, OR3B1P, VN1R32P, PRAMEF35P, OR5T2, SIGLEC28P, RP11-1315F8.2, OR7E87P, PIEZO1P2, CDY2B, NPAP1P7, ANKLE1, TSPY11P, RP1-300I2.3, RP11-321E2.6, ABHD17AP7, IGHV3-76, RP11-960H2.1, SLC29A4P2,
NOX5, OR2T7, CACNG2, RP11-632K21.6, RP11-393N21.1, RP11-757O6.4, MTCO2P32, OR5G1P, RP11-775E10.1, OR10D5P, FKBP4P8, KRT125P, RP11-97I14.1, OR3A3, DUX4L52, RP5-1025A1.2, RP11-399L7.3, MTCO1P52, OR4A13P, RARRES2P11, RP11-719L21.1, RP11-368M16.6, RP11-192B18.1, RP11-8L8.1, ATP5F1AP4,
OR5J1P, ARAFP1, NDUFA3P6, MEP1AP4, AC008746.9, RP11-627K11.5, AF146191.8, RP11-747H12.1, RBMY2XP, IGKV2-23, GRPEL2P3, OR8I1P, RPL6P5, CLUHP1, OR5AN2P, RP5-1014O16.1, HBBP1, REG3A, VENTXP7, RP11-504E21.1, RP5-1014O16.9, RP11-131M6.3, CTC-369M3.1, PGBD4P1, TUBA5P,
SLC25A20P1, AC016696.1, RP11-74K11.1, HNRNPA3P5, RP11-688D15.2, RP11-88L20.1, CDY7P, GP9, HMGB3P32, AC005626.3, MTND4P2, RP11-294C11.7, RP11-81A1.8, MARK2P14, WFDC9, TSPY1, RPS12P10, SLC7A15P, UBQLN1P1, CTA-369K23.1, COX6B1P2, TSPY13P, RP4-630C24.1, OR2M5, IGHD3-16
